Organism: Homo sapiens
Source: RegNetwork

Targets (1):
- GTF3C4 (general transcription factor IIIC subunit 4)

Regulator: POLR3C (RNA polymerase III subunit C)
